Gene set: PMC8119428-41598 2021 89734 MOESM6 ESM.xlsx-Sheet1-Candidate PORE Genes Potentially Bound And Regulated By OCT4 POU5F1
Species: Homo sapiens
Database: Enrichr library Rummagene transcription factors
Study: PMC8119428
Set type: gene sets mined from supplementary tables of open-access papers
Resource: https://rummagene.com/

Genes (167):
UBXN7 NSL1 TEX15 NF1 SRGAP1 REXO2 ARHGEF9 USP26 SDR16C5 POU6F2 CDH13 EXTL2 LRFN5 CFAP69 RALGAPA1 UNC13C SPOPL RALBP1 TNRC6B SHROOM3 PTCHD4 APOL3 PRPF18 CREBRF GADD45G
CROCC2 SUGT1 ENPP5 CPSF6 PAPSS1 PTPN4 MBOAT2 AFF2 SLC26A7 LANCL3 TTN CRB1 HECW2 CPEB3 RORA CFAP47 OPN5 MAPK10 GASK1B APOL1 ZNF286A CD40LG ANXA4 TEAD1 TRAPPC3L
ZNG1A RBPJ PPP1R3A PARD3 ZNF286B TSHR NFYA ZNF148 ZNG1C CIBAR1 ZHX1 ARHGAP32 INTS13 SUPT3H PTPN3 PRKX APH1B RHOH IFT38 LONRF2 CFAP58 NCOA2 SPATA3 ST6GALNAC5 CEP43
NR1D2 RIF1 MTFR2 MAP3K2 TTF2 SLC35A3 STXBP5 MBNL2 HACD2 RNF130 TFDP2 DGKB MYO3A FGF13 KSR1 PRKY OGFRL1 DLX5 SHC3 ZNF804B TMEM230 B4GALT6 TRIM71 EEF1AKMT2 DDX6
CDCA7 CRIP3 DNAH12 FNDC3B SPECC1 GALNT18 PRELID2 SH3BP4 ZNF706 RAP1A ZNG1F B9D1 ZNG1B GLS ZNF641 ATXN3 PSMD5 BIVM VCPKMT MARF1 STXBP5L RBM12B PGM5 PKHD1 PIK3C2G
TC2N TRPS1 SESN1 PSMA5 PROM2 CMTR2 SMARCAD1 PHF11 P4HA3 APOL4 GPR15 PANX1 SCN1A ATM AVPR1A NUDT9 MBLAC2 MDFIC2 CCT7 TRAPPC12 GPR88 CXCL12 CPAP FAM184A SPHKAP
MAPKAPK5 APOL2 SOWAHC AMZ1 ZNF516 NCKAP5 GNA11 LYRM4 SLCO5A1 ZNG1E RBM48 ZNF454 FSTL1 GDA MOV10 MTFR1 TXNDC5
